Organism: Danio rerio
Source: Gene Ontology annotations
Aspect: biological process
Evidence codes: IBA biological aspect of ancestor

Genes annotated directly (1):
- lct (lactase): involved in, IBA

GO term: lactose catabolic process
The chemical reactions and pathways resulting in the breakdown of lactose, the disaccharide galactopyranosyl-glucose.
Identifier: GO:0005990
Synonyms: lactose breakdown; lactose catabolism; lactose degradation
Parent terms: is a lactose metabolic process; is a disaccharide catabolic process
